SPANXC (Homo sapiens): relations recorded in curated interaction databases

SPANXC interacts with DSG4 (BioGRID) [PMID 33961781]; HTT (IntAct) [PMID 32814053]; LGALS1 (BioGRID) [PMID 33961781]; LMNA (BioGRID) [PMID 24623722]; LRRC15 (BioGRID) [PMID 33961781]; SETBP1 (IntAct/BioGRID) [PMID 25416956]; VSIG8 (BioGRID) [PMID 33961781]; ZC3H11A (BioGRID) [PMID 33961781].